# Chromatin organization

Organism: Homo sapiens
Source: miEAA, miRPathDB Reactome mature

microRNAs (58):
- hsa-miR-4481
- hsa-miR-3179
- hsa-miR-4483
- hsa-miR-146a-3p
- hsa-miR-98-5p
- hsa-miR-6802-5p
- hsa-miR-615-3p
- hsa-miR-6839-3p
- hsa-miR-1180-3p
- hsa-miR-484
- hsa-miR-22-3p
- hsa-miR-3940-5p
- hsa-miR-92a-3p
- hsa-miR-365a-3p
- hsa-miR-21-5p
- hsa-miR-17-5p
- hsa-miR-4507
- hsa-let-7i-3p
- hsa-miR-6759-5p
- hsa-miR-2277-5p
- hsa-miR-5693
- hsa-miR-1293
- hsa-miR-29c-5p
- hsa-miR-193b-3p
- hsa-miR-194-5p
- hsa-miR-296-3p
- hsa-miR-363-5p
- hsa-miR-346
- hsa-miR-7515
- hsa-miR-6756-5p
- hsa-miR-6766-5p
- hsa-miR-1238-5p
- hsa-miR-34a-5p
- hsa-miR-1306-3p
- hsa-miR-1276
- hsa-miR-6822-3p
- hsa-miR-4766-5p
- hsa-miR-29a-3p
- hsa-miR-95-3p
- hsa-miR-138-5p
- hsa-miR-6748-5p
- hsa-miR-4745-5p
- hsa-miR-652-3p
- hsa-miR-4758-5p
- hsa-miR-324-5p
- hsa-miR-181b-5p
- hsa-miR-1296-3p
- hsa-miR-8057
- hsa-miR-127-5p
- hsa-miR-6793-5p
- hsa-miR-324-3p
- hsa-miR-186-5p
- hsa-miR-27a-3p
- hsa-miR-92b-5p
- hsa-miR-6745
- hsa-miR-6835-5p
- hsa-miR-3154
- hsa-miR-760
